microRNA set: protein deubiquitination (GO:0016579)
Species: Rattus norvegicus
Database: miEAA, GO Annotations indirect mature

microRNAs (1):
rno-miR-130b-3p
